Organism: Homo sapiens
Source: DISEASES (Jensen lab), knowledge channel; confidence from 1 to 5

Genes annotated directly (1):
- CDC73 (cell division cycle 73): confidence 5, MedlinePlus

Further genes annotated to more specific terms (3):
- ABCB7 (ATP binding cassette subfamily B member 7)
- COMT (catechol-O-methyltransferase)
- TBX1 (T-box transcription factor 1)

Term: parathyroid gland disease
An endocrine system disease that is located in the parathyroid gland.
Identifier: DOID:11201
Synonyms: disease of parathyroid glands; Parathyroid Disease; parathyroid diseases; Parathyroid Disorder; parathyroid disorders
Parent terms: is a endocrine system disease
Child terms with annotated genes: hypoparathyroidism (3); Parathyroid Neoplasms (1)
